ACTR2 (Homo sapiens): relations recorded in MSigDB transcription factor motif sets

ACTR2 has its expression controlled by ELK1; ETS1; ETS2; GABPB1; MAF; SP1; SPI1.